# AP-5 adaptor complex

Organism: Homo sapiens
Source: Gene Ontology annotations
Aspect: cellular component
Evidence codes: IEA electronic annotation; NAS non-traceable author statement

An AP-type membrane coat adaptor complex that in humans consists of beta5, zeta, mu5 and sigma5 subunits and is found associated with membranes in the endosomes; it is not clear whether AP-5 forms clathrin coats in vivo.

Genes annotated directly (4):
- AP5B1 (adaptor related protein complex 5 subunit beta 1): part of, NAS PMID:22022230
- AP5Z1 (adaptor related protein complex 5 subunit zeta 1): part of, NAS PMID:22022230; IEA
- AP5S1 (adaptor related protein complex 5 subunit sigma 1): part of, NAS PMID:22022230
- AP5M1 (adaptor related protein complex 5 subunit mu 1): part of, NAS PMID:22022230

Identifier: GO:0044599
Synonyms: adaptor protein-5 adaptor complex
Parent terms: is a AP-type membrane coat adaptor complex
